Organism: Rattus norvegicus
Source: miEAA, miRWalk GO mature

microRNAs (2):
rno-miR-124-3p rno-miR-29b-3p

microRNA set: GO0008277 regulation of g protein coupled receptor protein signaling pathway
